gga-miR-133b
Gallus gallus, miRDB v6.0

Method: targets predicted by MirTarget, scored from 50 to 100; a score above 80 is most likely real

Predicted targets, score 80 to 90 (37):
- GPR85 (G protein-coupled receptor 85)
- RMDN3 (regulator of microtubule dynamics 3)
- VAPB (VAMP associated protein B and C)
- PGM2 (phosphoglucomutase 2)
- PTMS (parathymosin)
- HMG20B (high mobility group 20B)
- HS2ST1 (heparan sulfate 2-O-sulfotransferase 1)
- RUFY1 (RUN and FYVE domain containing 1)
- CNN2 (calponin 2)
- ULK2 (unc-51 like autophagy activating kinase 2)
- GRM5 (glutamate receptor, metabotropic 5)
- DNM1L (dynamin 1 like)
- CLTA (clathrin light chain A)
- ANKRD44 (ankyrin repeat domain 44)
- GOLIM4 (golgi integral membrane protein 4)
- RTN4RL1 (reticulon 4 receptor like 1)
- CELF4 (CUGBP Elav-like family member 4)
- CACUL1 (CDK2 associated cullin domain 1)
- NXPH2 (neurexophilin 2)
- ACLY (ATP citrate lyase)
- DDR2L (discoidin domain receptor tyrosine kinase 2 like)
- PI4K2B (phosphatidylinositol 4-kinase type 2 beta)
- MLLT1 (MLLT1, super elongation complex subunit)
- CELF6 (CUGBP Elav-like family member 6)
- PRELID3B (PRELI domain containing 3B)
- LOC101747338 (PHD finger protein 13-like)
- SMARCD1 (SWI/SNF related, matrix associated, actin dependent regulator of chromatin, subfamily d, member 1)
- ARHGDIA (Rho GDP dissociation inhibitor alpha)
- PRRX1 (paired related homeobox 1)
- MFSD13A (major facilitator superfamily domain containing 13A)
- OSBPL8 (oxysterol binding protein like 8)
- SLC6A1 (solute carrier family 6 member 1)
- KCNQ2 (potassium voltage-gated channel subfamily Q member 2)
- ASH1L (ASH1 like histone lysine methyltransferase)
- MAML1 (mastermind like transcriptional coactivator 1)
- AK4 (adenylate kinase 4)
- FBXO18 (F-box protein, helicase, 18)

Predicted targets, score 90 to 100 (39):
- GNB1 (G protein subunit beta 1)
- JADE2 (jade family PHD finger 2)
- MYO9B (myosin IXB)
- PFN2 (profilin 2)
- SEC61B (Sec61 translocon beta subunit)
- PREX1 (phosphatidylinositol-3,4,5-trisphosphate dependent Rac exchange factor 1)
- LHFPL6 (LHFPL tetraspan subfamily member 6)
- SLC35C2 (solute carrier family 35 member C2)
- PTBP2 (polypyrimidine tract binding protein 2)
- SPPL3 (signal peptide peptidase like 3)
- ERN1 (endoplasmic reticulum to nucleus signaling 1)
- PPP4R3B (protein phosphatase 4 regulatory subunit 3B)
- BCL2L1 (BCL2 like 1)
- MECOM (MDS1 and EVI1 complex locus)
- AKAP9 (A-kinase anchoring protein 9)
- DDX3X (DEAD-box helicase 3X)
- PDE7B (phosphodiesterase 7B)
- VAT1 (vesicle amine transport 1)
- FAM117B (family with sequence similarity 117 member B)
- CYB5B (cytochrome b5 type B)
- MYH9 (myosin, heavy chain 9, non-muscle)
- PPP2CB (protein phosphatase 2 catalytic subunit beta)
- PIK3C2A (phosphatidylinositol-4-phosphate 3-kinase catalytic subunit type 2 alpha)
- PPP4R3A (protein phosphatase 4 regulatory subunit 3A)
- GOPC (golgi associated PDZ and coiled-coil motif containing)
- HELZ2 (helicase with zinc finger 2)
- RBMXL1 (RBMX like 1)
- JMJD8 (jumonji domain containing 8)
- SEC24A (SEC24 homolog A, COPII coat complex component)
- CORO1C (coronin 1C)
- GDNF (glial cell derived neurotrophic factor)
- FBXL12 (F-box and leucine rich repeat protein 12)
- PPP2CA (protein phosphatase 2 catalytic subunit alpha)
- ANKRD12 (ankyrin repeat domain 12)
- CTBP2 (C-terminal binding protein 2)
- DOLPP1 (dolichyldiphosphatase 1)
- LIMK2 (LIM domain kinase 2)
- GAPVD1 (GTPase activating protein and VPS9 domains 1)
- LOC424740 (uncharacterized LOC424740)

Transcript models since retired from RefSeq, score 80 or more (39):
- XM_004943504
- XM_004947099
- XM_004947100
- XM_004947102
- XM_015277531
- XM_015277532
- XM_015278687
- XM_015278728
- XM_015278775
- XM_015278844
- XM_015278895
- XM_015279063
- XM_015279789
- XM_015279794
- XM_015279796
- XM_015283532
- XM_015283583
- XM_015283696
- XM_015291093
- XM_015293465
- XM_015296320
- XM_015296635
- XM_015296636
- XM_015296637
- XM_015296639
- XM_015297658
- XM_015297659
- XM_015298713
- XM_015300061
- XM_015300062
- XM_015300064
- XM_015300066
- XM_015300067
- XM_015300068
- XM_015300069
- XM_015300070
- XM_015301124
- XM_420845
- XM_424482
